GO term: RNA polymerase II transcription regulator complex
Species: Macaca mulatta
Database: Gene Ontology annotations
Description: A transcription factor complex that acts at a regulatory region of a gene transcribed by RNA polymerase II.
Identifier: GO:0090575
Parent terms: is a transcription regulator complex; is a nuclear protein-containing complex
Child terms with annotated genes: transcription factor TFIIH core complex (10); transcription factor TFIID complex (35); transcription factor TFIIA complex (6); transcription factor TFIIE complex (2); transcription factor TFIIF complex (1); transcription factor TFIIH holo complex (10); core-binding factor complex (5); CCAAT-binding factor complex (4); activin responsive factor complex (3); transcription factor TFTC complex (14); SMN-Gemin2 complex (1); Rb-E2F complex (3); transcription factor AP-1 complex (6); CHOP-C/EBP complex (2); ISGF3 complex (3); core mediator complex (21); transcription factor TFIIK complex (3); heteromeric SMAD protein complex (8); Myc-Max complex (3); TEAD-YAP complex (3); CSL-Notch-Mastermind transcription factor complex (3); CLOCK-BMAL transcription complex (5); ATF4-CREB1 transcription factor complex (4); ATF1-ATF4 transcription factor complex (2); CHOP-ATF4 complex (2); C/EBP complex (1); Nkx-2.5 complex (1); beta-catenin-TCF complex (14)
Aspect: cellular component
Evidence codes: IBA biological aspect of ancestor; IEA electronic annotation

Genes annotated directly (1):
- HNRNPU (heterogeneous nuclear ribonucleoprotein U): colocalizes with, IEA

Genes annotated directly: part of, IEA; IBA (6):
E2F6, POU2AF1, RXRA, STAT4, STAT6, THRB

Genes annotated directly: part of, IBA; IEA (14):
- E2F2 (E2F transcription factor 2)
- MAX (MYC associated factor X)
- NR1H2 (nuclear receptor subfamily 1 group H member 2)
- NR1H3 (nuclear receptor subfamily 1 group H member 3)
- RARA (retinoic acid receptor alpha)
- E2F4 (E2F transcription factor 4)
- POU4F1 (POU class 4 homeobox 1)
- STAT3 (signal transducer and activator of transcription 3)
- RXRB (retinoid X receptor beta)
- POU2F1 (POU class 2 homeobox 1)
- TRIM28 (tripartite motif containing 28)
- ASCL5 (achaete-scute family bHLH transcription factor 5)
- NR5A1 (nuclear receptor subfamily 5 group A member 1)
- E2F3 (E2F transcription factor 3)

Genes annotated directly: part of, IEA (84):
ADNP ANXA2 ARNT ATF1 ATF2 ATF3 ATF4 ATF5 ATF6 ATF6B ATF7 BACH1 BACH2 BATF BATF2 BATF3 CEBPA CEBPB CEBPD CEBPE CEBPG CHD4 CREB1 CREB3 CREBZF
CTNNB1 DBP DDIT3 DEAF1 DRAP1 E2F1 EPAS1 FOS FOSL1 FOSL2 GATA4 GTF2B GTF2F2 HAND1 HIF1A HIPK2 HLF HLTF HOXB9 HYAL2 JUN JUNB JUND LDB1 LMO4
MAF MAFB MAFF MAFG MXD3 MXI1 NCOA1 NEUROD1 NFE2 NFE2L2 NFE2L3 NFIL3 NFYA NFYB NFYC NKX2-5 NONO PBX1 PSPC1 RFX5 RFXANK RFXAP SFPQ STAT1 STAT2
TBP TCF12 TCF15 TCF3 TFDP1 TFDP2 VDR WWOX XBP1

Genes annotated directly: part of, IBA (35):
ANKHD1, ANKRD17, ASCL1, ASCL2, ASCL3, ASCL4, E2F5, E2F7, E2F8, HDX, MYF5, MYF6, MYOD1, MYOG, NR1H4, NR5A2, POU1F1, POU2F2, POU2F3, POU3F1, POU3F2, POU3F4, POU4F2, POU5F1, POU6F1,
POU6F2, PPARA, PPARD, PPARG, RARB, RARG, RXRG, STAT5A, STAT5B, THRA

Further genes annotated to more specific terms (110):
A0A1D5Q9P6, A0A1D5RDF2, A0A5F8AK74, AK6, BCL9, BCL9L, BMAL1, BMAL2, CBFB, CCNH, CDK7, CLOCK, CREM, ERCC2, ERCC3, F7HPQ7, F7HPQ9, FOXH1, GEMIN5, GTF2A1, GTF2A1L, GTF2A2, GTF2E1, GTF2E2, GTF2H1,
GTF2H2, GTF2H3, GTF2H4, GTF2H5, ING2, IRF9, KAT2A, LEF1, LOC706619, MAML1, MED1, MED10, MED14, MED15, MED16, MED17, MED18, MED21, MED23, MED25, MED26, MED27, MED28, MED29, MED30,
MED31, MED4, MED6, MED7, MED8, MED9, MNAT1, MYC, MYCN, NFATC2, NOTCH1, NPAS2, PASD1, PYGO1, PYGO2, RB1, RBPJ, RUNX1, RUNX2, RUNX3, SMAD1, SMAD2, SMAD3, SMAD4, SMAD5,
SMAD6, SMAD7, SMAD9, SUPT3H, TADA3, TAF1, TAF10, TAF11, TAF12, TAF13, TAF1L, TAF2, TAF3, TAF4, TAF4B, TAF5, TAF5L, TAF6, TAF6L, TAF7, TAF7L, TAF8, TAF9, TAF9B, TBPL1,
TCEA1, TCF4, TCF7, TCF7L1, TCF7L2, TEAD1, TEAD2, TLE1, TLE3, YAP1
